# L-cysteine biosynthetic process

Organism: Schizosaccharomyces pombe
Source: Gene Ontology annotations
Aspect: biological process
Evidence codes: IBA biological aspect of ancestor; IC inferred by curator; IEA electronic annotation; IMP mutant phenotype

The chemical reactions and pathways resulting in the formation of L-cysteine, 2-amino-3-mercaptopropanoic acid.

Genes annotated directly (6):
- cys12 (cysteine synthase-like protein Cys12): involved in, IEA
- cys2 (homoserine O-acetyltransferase): involved in, IMP PMID:17622533; IMP PMID:27558664; IBA; IEA
- met3 (cystathionine gamma-synthase): involved in, IC
- met17 (homocysteine synthase Met17): involved in, IMP PMID:17482430
- SPOM_SPAC1039.08 (serine acetyltransferase): involved in, IEA
- cys11 (cysteine synthase): involved in, IMP PMID:14981292; IMP PMID:17482430; IBA; IEA

Shown not to apply (1):
- cys12 : involved in, IMP PMID:14981292

Identifier: GO:0019344
Synonyms: cysteine anabolism; cysteine biosynthesis; cysteine formation; cysteine synthesis
Parent terms: is a sulfur amino acid biosynthetic process; is a serine family amino acid biosynthetic process; is a proteinogenic amino acid biosynthetic process
